microRNA set: Col19a1
Species: Mus musculus
Database: miEAA, miRTarBase mature

microRNAs (1):
- mmu-miR-758-3p
